Compound: thiabendazole
Species: Homo sapiens
Database: DSigDB
Evidence: approved drug, PubChem bioassay activity

Targets (10):
- AHR (aryl hydrocarbon receptor): AhR Potency (uM) 5.01111 uM; Potency 8.4127 uM; Potency 12.5893 uM; AhR Potency (uM) 13.6854 uM
- ATAD5 (ATPase family AAA domain containing 5): ATAD5 Potency (uM) 16.7855 uM; ATAD5 Potency (uM) 34.3762 uM; ATAD5 Potency (uM) 43.5413 uM
- BRCA1 (BRCA1 DNA repair associated): Potency 11.2202 uM
- CYP1A2 (cytochrome P450 family 1 subfamily A member 2): IC50 0.8 uM
- ESR1 (estrogen receptor 1): Potency 9.6885 uM; Potency 16.7855 uM; Potency 24.4851 uM
- FKBP1A (FKBP prolyl isomerase 1A)
- INS (insulin)
- METAP1 (methionyl aminopeptidase 1): EC50 3.4 uM; IC50 47.8 uM
- METAP2 (methionyl aminopeptidase 2): IC50 44.7 uM
- SMN2 (survival of motor neuron 2, centromeric): Potency 8.9125 uM; Potency 12.5893 uM; Potency 25.1189 uM
